Organism: Homo sapiens
Source: DisGeNET, all sources
Class: Laboratory Procedure

Score 0.1 to 0.3 (41):
CAST, CPS1, GPT, FADS1, ABCB4, SERPINA1, PTCH1, STRN, TM4SF4, BRAP, ABCB11, DLG5, FADS2, CREB5, MARF1, DEPDC5, GREB1, CHL1, TRAFD1, NMNAT2, CUX2, PANX1, PHGDH, SHROOM3, GPAM,
EFHD1, PNPLA3, AKNA, ZDHHC18, PIK3AP1, ZNF827, CDCP2, JAZF1, ST6GALNAC3, HECTD4, RABL3, LINC01016, LINC01811, LINC01411, LINC02334, MMADHC-DT

Disease: Serum Alanine Aminotransferase Measurement
UMLS: C1883008
